LINC00906
Homo sapiens, Enrichr library lncHUB lncRNA Co-Expression

Set type: genes whose expression correlates most with the named gene across public RNA-seq samples
Resource: https://amp.pharm.mssm.edu/lnchub/

Genes (100):
OLIG2, PCDHGB2, KCNN3, PCDHGC5, DAAM2, ADCY8, ADCY2, SALL2, RFTN2, RAP2A, GRIA3, FAM168A, ZNF843, SCD5, APC2, SCG3, CLCN6, PHYHIPL, KCNJ10, THRA, FXYD6, HEPACAM, FMN2, DENND5A, PCDHGA11,
MOCS1, PCDHGB1, FRMD5, TTYH2, RND2, PCDHGA7, QKI, AMER2, LUZP2, GPM6B, CACNG7, TSC22D4, PCDHGA12, PCDHGA8, IL17D, FEZ1, IQCK, CDH20, PCDHGA3, GPRC5B, JAM2, GRIA4, SPIRE1, GALNT13, SNN,
PCDHGB7, FAM181B, PCDHGB3, NLGN2, SIRT2, GRIK4, EPHB1, SEPTIN3, PCDHGA5, CADM2, LSAMP, PCDHGB5, NCAM1, SLC25A53, NMB, PCDHGA1, PDE4DIP, SMIM45, PEA15, GAREM2, WASF3, DCAKD, MTSS2, KIF1B, NDRG2,
PHLPP1, PCDHGA4, SOX6, OPHN1, FRMPD3, PCDHGA10, ZBTB47, DCLK2, DISP3, RUFY3, HEPN1, AHCYL1, PCDH15, GPM6A, BTBD17, CTNND2, MAPT, CRB1, TTYH1, RAB41, PCDHGB4, NKAIN4, BCAN, ADCYAP1R1, PCDHGA6
